AMP biosynthetic process
Macaca mulatta, Gene Ontology annotations

The chemical reactions and pathways resulting in the formation of AMP, adenosine monophosphate.

Identifier: GO:0006167
Synonyms: AMP anabolism; AMP biosynthesis; AMP formation; AMP synthesis
Parent terms: is a purine ribonucleotide biosynthetic process; is a purine ribonucleoside monophosphate biosynthetic process; is a AMP metabolic process
Child terms with annotated genes: 'de novo' AMP biosynthetic process (8); AMP salvage (6)
Aspect: biological process
Evidence codes: IBA biological aspect of ancestor; IEA electronic annotation

Genes annotated directly (4):
- ADSL (adenylosuccinate lyase): involved in, IEA
- ADSS1 (adenylosuccinate synthase 1): involved in, IEA
- ADSS2 (adenylosuccinate synthase 2): involved in, IEA
- NUDT2 (nudix hydrolase 2): involved in, IBA

Further genes annotated to more specific terms (9):
- ADA (adenosine deaminase)
- ADK (adenosine kinase)
- APRT (adenine phosphoribosyltransferase)
- ATIC (5-aminoimidazole-4-carboxamide ribonucleotide formyltransferase/IMP cyclohydrolase)
- GART (phosphoribosylglycinamide formyltransferase, phosphoribosylglycinamide synthetase, phosphoribosylaminoimidazole synthetase)
- HPRT1 (hypoxanthine phosphoribosyltransferase 1)
- PAICS (phosphoribosylaminoimidazole carboxylase and phosphoribosylaminoimidazolesuccinocarboxamide synthase)
- PFAS (phosphoribosylformylglycinamidine synthase)
- PPAT (phosphoribosyl pyrophosphate amidotransferase)
